GO term: diphthine-ammonia ligase activity
Species: Macaca mulatta
Database: Gene Ontology annotations
Description: Catalysis of the reaction: ATP + diphthine + NH4 = ADP + diphthamide + H+ + phosphate.
Identifier: GO:0017178
Parent terms: is a acid-ammonia (or amide) ligase activity
Aspect: molecular function
Evidence codes: IBA biological aspect of ancestor; IEA electronic annotation

Genes annotated directly (1):
- DPH6 (diphthamine biosynthesis 6): enables, IEA; IBA
